Gene set: TG(22:1(13Z)/18:3(6Z,9Z,12Z)/22:6(4Z,7Z,10Z,13Z,16Z,19Z))
Species: Homo sapiens
Database: Harmonizome dataset HMDB Metabolites of Enzymes
Link: http://www.hmdb.ca/metabolites/HMDB51695
Set type: metabolite
Association: protein-metabolite associations by manual literature curation
Measurement: association by literature curation

Genes (34):
APOC3, SLC27A1, PNLIPRP2, APOA5, LIPE, PNPLA3, CES1, PNLIP, APOA4, DGAT2, APOE, CPT1B, CD36, MTTP, LIPF, LIPA, APOB, PNLIPRP1, LIPG, MGLL, LIPC, PLB1, CPT1A, CETP, CPT2,
DGAT1, MOGAT2, MOGAT3, PNPLA4, P4HB, LPL, APOA1, CEL, MOGAT1
